Organism: Pseudomonas aeruginosa PAO1
Source: Gene Ontology annotations
Aspect: cellular component
Evidence codes: IBA biological aspect of ancestor

Genes annotated directly (1):
- PA3446: part of, IBA

GO term: FMN reductase complex
A protein complex capable of FMN reductase activity. Reduces FMN to FMNH2 in a NAD(P)H-dependent manner. In E.coli, consists of a SsuE dimer.
Identifier: GO:1990202
Synonyms: FMN reductase complex, NAD(P)H-dependent
Parent terms: is a oxidoreductase complex; part of cytosol
